Organism: Homo sapiens
Source: miEAA, NPInter mature

microRNAs (31):
hsa-miR-302d-3p hsa-miR-3666 hsa-miR-377-3p hsa-miR-520e-3p hsa-miR-19b-1-5p hsa-miR-106a-3p hsa-miR-301a-3p hsa-miR-130b-3p hsa-miR-526b-3p hsa-miR-329-3p hsa-miR-302b-3p hsa-miR-520c-3p hsa-miR-519d-3p hsa-miR-372-3p hsa-miR-520d-5p hsa-miR-362-5p hsa-miR-302a-3p hsa-miR-485-3p hsa-miR-154-3p hsa-miR-520b-3p hsa-miR-106b-3p hsa-miR-20b-3p hsa-miR-4295 hsa-miR-373-3p hsa-miR-93-3p
hsa-miR-520a-5p hsa-miR-130a-3p hsa-miR-454-3p hsa-miR-301b-3p hsa-miR-489-3p hsa-miR-302e

microRNA set: NONHSAG023012
